microRNA set: DHRS13
Species: Homo sapiens
Database: miEAA, NPInter mature

microRNAs (5):
- hsa-miR-339-5p
- hsa-miR-670-5p
- hsa-miR-330-3p
- hsa-miR-326
- hsa-miR-1306-3p
